Organism: Mus musculus
Source: miEAA, GO Annotations indirect mature

microRNAs (36):
mmu-let-7b-5p, mmu-miR-106b-5p, mmu-miR-10a-5p, mmu-miR-10b-5p, mmu-miR-1199-5p, mmu-miR-122-5p, mmu-miR-124-3p, mmu-miR-135a-5p, mmu-miR-15a-5p, mmu-miR-17-5p, mmu-miR-181a-5p, mmu-miR-1894-5p, mmu-miR-2183, mmu-miR-223-3p, mmu-miR-23a-3p, mmu-miR-23b-3p, mmu-miR-24-2-5p, mmu-miR-24-3p, mmu-miR-26a-5p, mmu-miR-27a-3p, mmu-miR-27b-3p, mmu-miR-298-5p, mmu-miR-3082-5p, mmu-miR-3102-5p, mmu-miR-323-5p,
mmu-miR-324-3p, mmu-miR-339-5p, mmu-miR-340-5p, mmu-miR-34c-5p, mmu-miR-431-5p, mmu-miR-434-3p, mmu-miR-503-5p, mmu-miR-665-3p, mmu-miR-669e-5p, mmu-miR-706, mmu-miR-709

microRNA set: Mullerian duct regression (GO:0001880)
